Organism: Homo sapiens
Source: Harmonizome dataset GO Cellular Component Annotations 2015
Set type: cellular component

Genes (9):
DDX20, GEMIN2, GEMIN4, GEMIN5, GEMIN6, GEMIN7, GEMIN8, NPAT, ZPR1

Gene list: gemini of coiled bodies
Nuclear bodies frequently found near or associated with Cajal bodies (also called coiled bodies or CBs). Gemini of coiled bodies, or 'gems', are similar in size and shape to CBs, and often indistinguishable under the microscope. Unlike CBs, gems do not contain small nuclear ribonucleoproteins (snRNPs); they contain a protein called survivor of motor neurons (SMN) whose function relates to snRNP biogenesis. Gems are believed to assist CBs in snRNP biogenesis, and to play a role in the etiology of spinal muscular atrophy (SMA). (Gene Ontology, GO_0097504)
Link: http://amigo.geneontology.org/amigo/term/GO:0097504
